GO term: 2-methoxy-6-polyprenyl-1,4-benzoquinol methyltransferase activity
Species: Candida albicans SC5314
Database: Gene Ontology annotations
Description: Catalysis of the reaction: a 2-methoxy-6-all-trans-polyprenyl-1,4-benzoquinol + S-adenosyl-L-methionine = a 6-methoxy-3-methyl-2-all-trans-polyprenyl-1,4-benzoquinol + S-adenosyl-L-homocysteine + H+.
Identifier: GO:0008425
Synonyms: 2-polyprenyl-6-methoxy-1,4-benzoquinone methylase activity; 2-polyprenyl-6-methoxy-1,4-benzoquinone methyltransferase activity; coenzyme Q biosynthesis methyltransferase activity; coenzyme Q biosynthetic process methyltransferase activity
Parent terms: is a C-methyltransferase activity
Aspect: molecular function
Evidence codes: IBA biological aspect of ancestor; IEA electronic annotation

Genes annotated directly (2):
- COQ3 (hexaprenyldihydroxybenzoate methyltransferase): enables, IEA
- COQ5 (2-hexaprenyl-6-methoxy-1,4-benzoquinone methyltransferase): enables, IBA
